# negative regulation of chemokine (C-X-C motif) ligand 9 production

Organism: Mus musculus
Source: Gene Ontology annotations
Aspect: biological process
Evidence codes: IEA electronic annotation; ISO sequence orthology

Any process that stops, prevents, or reduces the frequency, rate, or extent of production of chemokine (C-X-C motif) ligand 9.

Genes annotated directly (1):
- Oas3 (2'-5' oligoadenylate synthetase 3): involved in, IEA; ISO

Identifier: GO:0035395
Synonyms: negative regulation of CXCL9 production; negative regulation of MIG production
Parent terms: is a negative regulation of chemokine production; is a regulation of chemokine (C-X-C motif) ligand 9 production
Regulates: negatively regulates chemokine (C-X-C motif) ligand 9 production
